# luteinization

Organism: Homo sapiens
Source: Gene Ontology annotations
Aspect: biological process
Evidence codes: IEA electronic annotation; ISS sequence or structural similarity

The set of processes resulting in differentiation of theca and granulosa cells into luteal cells and in the formation of a corpus luteum after ovulation.

Genes annotated directly (3):
- MMP2 (matrix metallopeptidase 2): involved in, IEA
- PDGFRA (platelet derived growth factor receptor alpha): involved in, ISS
- PTPRN (protein tyrosine phosphatase receptor type N): involved in, ISS

Further genes annotated to more specific terms (1):
- INHBA (inhibin subunit beta A)

Identifier: GO:0001553
Parent terms: is a ovulation cycle process; part of female gonad development
Child terms with annotated genes: progesterone secretion (1)
